# bent DNA binding (GO:0003681)

Organism: Rattus norvegicus
Source: miEAA, GO Annotations indirect mature

microRNAs (1):
- rno-miR-141-3p
